# positive regulation of mechanosensory behavior

Organism: Drosophila melanogaster
Source: Gene Ontology annotations
Aspect: biological process
Evidence codes: IMP mutant phenotype

Any process that activates or increases the frequency, rate or extent of mechanosensory behavior.

Genes annotated directly (1):
- Tmc (Transmembrane channel-like): involved in, IMP PMID:30853433

Identifier: GO:1905792
Synonyms: positive regulation of behavioral response to mechanical stimulus; positive regulation of behavioural response to mechanical stimulus; positive regulation of mechanosensory behaviour; up regulation of behavioral response to mechanical stimulus; up regulation of behavioural response to mechanical stimulus; up regulation of mechanosensory behavior
Parent terms: is a positive regulation of response to external stimulus; is a positive regulation of behavior; is a regulation of mechanosensory behavior
Regulates: positively regulates mechanosensory behavior
